Organism: Homo sapiens
Source: Enrichr library ARCHS4 IDG Coexp
Set type: genes whose expression correlates most with the named gene across public RNA-seq samples
Resource: http://amp.pharm.mssm.edu/archs4

Genes (299):
ABAT, ABCA3, ACAP3, ADCY1, ADCYAP1R1, ADGRB1, ADGRB2, ADGRG1, ADGRL1, AGAP1, AKT1, ANXA9, AP1S1, AP2B1, APC2, APH1A, APP, APPBP2, ARHGAP33, ARHGAP35, ARHGAP39, ARNT2, ARVCF, ASTN1, ATN1,
ATP9A, B3GAT1, B4GALNT4, BASP1, BCAN, BCAS3, BMP7, BRIP1, BRSK2, C14orf132, C1QL1, CACNA1H, CACNG7, CADM4, CAMSAP3, CARMIL3, CASKIN2, CBARP, CDC42BPB, CDC42EP4, CDH1, CDH24, CDK5R1, CELF3, CELSR3,
CENPB, CERS1, CHD3, CLDN3, CLIP2, CLIP3, CLTC, CNTFR, COL20A1, CRACD, CRIP2, CRMP1, CSDE1, CSPG5, CTNNA2, CTNND2, CTXN1, CUEDC1, CYB561, DAB2IP, DBN1, DBNDD1, DCAF7, DCHS1, DCLK1,
DCLK2, DDR1, DISP3, DLG5, DPYSL3, DPYSL4, DPYSL5, DSCAM, DSCAML1, DUSP8, DVL3, DYNLL2, EBF4, EEF1A2, ELAVL3, ELFN2, EPN2, EPN3, ESRP2, FAM131B, FAM168A, FAM171A2, FAM181B, FAM219A, FBXL19,
FEZ1, FOXA1, FXYD6, G6PD, GABBR1, GATA3, GDF1, GDI1, GFRA1, GNAS, GNB1, GNB2, GPR17, GPRIN1, GREB1, GRHL2, GRIK3, GRIK5, GRINA, GSE1, GTF2I, GTF2IP4, HEATR6, HEY1, HID1,
HIP1R, HS6ST1, HSPB1, IGFBP2, IGLON5, IGSF3, IQANK1, IQCE, IRS1, KCNJ10, KCNQ2, KIF1A, KIF1B, KIF21B, KIF3C, KIFC2, KLHL25, KRT18, KRT19, KRT8, KRT80, L1CAM, LDOC1, LHFPL4, LLGL1,
LLGL2, LMTK3, LMX1B, LRFN4, LRIG1, LRP3, LRRC4B, LSM14B, MAGED4B, MAP2, MAPK8IP1, MAPT, MARCKSL1, MATCAP1, MAZ, MEGF8, MEIS3, METRN, MLPH, MMD2, MRFAP1, MTCL2, MTSS2, N4BP3, NACAD,
NCAM1, NCAN, NCOA3, NDFIP1, NEO1, NES, NHERF1, NLGN2, NLGN3, NPAS3, NPDC1, NRXN2, NSG2, NTN1, NTRK2, NYAP1, OBSL1, OLFM2, OLIG1, OLIG2, PACS2, PALM, PCDHGB5, PCDHGB6, PCDHGC3,
PCDHGC4, PCSK1N, PDZD4, PEG10, PHF2, PIK3R2, PIP4K2B, PLPPR2, PLPPR3, PLXNB1, PLXNB3, PNMA1, PODXL2, POU3F3, PPDPF, PPFIA3, PPP1R26, PREX1, PRMT6, PRR36, PRRC2B, PSD2, PSMD6, PTMS, PTOV1,
PTPRS, RAB11FIP3, RAI1, RCOR2, RET, RGMA, RHBDL3, RHPN1, RIMS4, ROBO1, RP3-403A15.5, RPS6KB1, RTN4RL1, SACK1H, SBK1, SCD5, SCRIB, SDC3, SDK1, SEMA3C, SEMA4C, SEPTIN3, SEZ6L2, SH3GLB2, SHC2,
SHC3, SLC22A17, SLC39A6, SLIT1, SMARCA4, SMARCD2, SMOC1, SOX8, SPDEF, SPTAN1, SPTSSB, STARD10, STC2, STMN3, SULF2, SYT11, TBC1D16, TBC1D9, TBX2, TFF1, THRA, TMEFF1, TMEM132A, TMEM178B, TMEM64,
TNPO2, TNR, TRIB2, TRIM37, TRIM67, TTYH3, TUBB2B, TUBB3, UBA1, ULK1, USP32, VANGL2, VAPB, WIZ, WSCD1, WWC1, ZBTB12, ZDHHC22, ZIC1, ZMIZ1, ZNF217, ZNF512B, ZNF664, ZNRF1

Gene set: CACNG4 IDG ionchannel ARCHS4 coexpression
